Gene set: abnormal pituitary gland physiology
Species: Mus musculus (genes given as human orthologs)
Database: Harmonizome dataset MPO Gene-Phenotype Associations
Description: any functional anomaly of this unpaired compound gland suspended from the base of the hypothalamus by a short extension of the infundibulum, the infundibular or pituitary stalk (Mammalian Phenotype Ontology, MP_0005646)
Link: http://www.informatics.jax.org/searches/Phat.cgi?id=MP:0005646
Set type: phenotype
Association: gene-phenotype associations from phenotyping studies of knockout mice
Measurement: association by various assays depending on phenotype

Genes (20):
- NOG (noggin)
- KALRN (kalirin RhoGEF kinase)
- SYTL4 (synaptotagmin like 4)
- DRD2 (dopamine receptor D2)
- SLC6A3 (solute carrier family 6 member 3)
- GAL (galanin and GMAP prepropeptide)
- GSX1 (GS homeobox 1)
- PROP1 (PROP paired-like homeobox 1)
- GNRH1 (gonadotropin releasing hormone 1)
- ESR1 (estrogen receptor 1)
- PRL (prolactin)
- ARNT2 (aryl hydrocarbon receptor nuclear translocator 2)
- WWOX (WW domain containing oxidoreductase)
- APOE (apolipoprotein E)
- EGR1 (early growth response 1)
- OTX1 (orthodenticle homeobox 1)
- DDO (D-aspartate oxidase)
- RASGRF1 (Ras protein specific guanine nucleotide releasing factor 1)
- THRB (thyroid hormone receptor beta)
- POU1F1 (POU class 1 homeobox 1)
